Organism: Homo sapiens
Source: MSigDB 2026.2.Hs, Reactome pathways

Members (328):
CEP290, GBF1, CEP57, SFI1, EXOC2, TUBA1B, TRIP11, ARL13B, ATP5MK, MTX1, CCT4, IFT38, MAPK14, EXOC8, BBS2, IFT57, HAUS6, BBS5, MCIDAS, ATP5F1E, NDE1, SAMM50, CARM1, MT-ATP8, NEDD1,
NINL, INPP5E, CSNK1E, KIF3C, YWHAG, CEP41, APOOL, DYNLT5, IFT70A, TUBB8, TFDP1, GLUD1, IFT122, YWHAE, TUBA1A, DNAJC11, TUBAL3, KIF3A, FOXJ1, IFT74, HAUS4, TUBB2B, DEUP1, RAB11FIP3, DYNLL2,
IFT54, TTC21B, MAPRE1, NCOA1, CEP192, MAPK11, IFT25, DYNC1I2, MIR34B, CEP162, MIR449B, TCP1, AKAP9, DYNLL1, CRTC2, ATP5MJ, HAUS8, TUBA3E, MIR449A, MCHR1, MYB, MEF2C, DCTN3, ATP5F1B, RAB3IP,
HAUS5, TUBB3, POLG2, CNTRL, PPARA, NCOR1, CHD9, CRTC1, GLUD2, ACTR1A, RHO, CEP43, DCTN2, TWNK, BBS10, TFB1M, MICOS13, DYNC2H1, CEP63, IFT22, IFT27, TUBB4B, IFT52, PLK1, IFT140,
ATP5MF, CCT8, ATP5PO, EXOC5, CYS1, TUBA3D, PAFAH1B1, DYNC2I1, CAMK4, CEP76, IFT70B, SSTR3, ATP5PF, TGS1, CEP83, UNC119B, HAUS3, CEP135, TMEM216, CDK5RAP2, HDAC3, WDR35, PLK4, ATP5F1A, TUBA1C,
CCT3, AGO4, CCP110, SOD2, PRKACA, DYNC2I2, NPHP4, GMNN, IFT172, PPARGC1A, SMARCD3, CALM1, SIRT4, CKAP5, CEP152, RPGRIP1L, GRHL1, AGO3, SSNA1, TP73, RAB11A, E2F5, ACSS2, HDAC6, HAUS2,
IFT43, PRKAB1, PPRC1, TNRC6B, HAUS1, TBL1XR1, EXOC1, CYCS, DYNLRB1, CEP72, TTC8, TNRC6A, IFT81, TMEM11, PRKAR2B, CNGA4, DYNLT2B, KIF24, B9D1, TUBB6, TTBK2, DMAC2L, PRKAG2, CHCHD3, TCTN1,
SMO, ATP5PB, NCOA6, ATF2, CCT5, OFD1, CHCHD6, POLRMT, PPP2R1A, ATAT1, CCT2, KIF3B, DYNLT2, TBL1X, PERM1, IFT88, ATP5F1D, SIRT5, AGO2, CRTC3, PRKAG1, HSP90AA1, ATP5MG, NR1D1, CEP97,
MOV10, ATP5MC1, ESRRA, PRKAG3, SEPTIN2, SDCCAG8, PKD2, TNPO1, KIF17, TCTN2, CCNO, NRF1, CREB1, HELZ2, TFB2M, MED1, NOTCH1, CC2D2A, CEP89, ARL3, IDH2, SSBP1, NPHP3, PRKAB2, BBIP1,
CSNK1D, GRHL2, CEP131, CEP164, ATP5ME, CEP70, GRHL3, PCM1, MKKS, BBS1, TUBA8, HSPA9, CDK1, DCTN1, RP2, APOO, LZTFL1, GMNC, CLASP1, MTERF1, KIFAP3, GABPA, TUBB1, ODF2, CNGB1,
ATP5MC3, TUBB4A, DYNLRB2, TUBB, MT-ATP6, E2F4, HCFC1, MTX2, MICOS10, TNRC6C, CPAP, RFX2, TCTN3, C2CD3, MIR449C, NCOA2, WDR19, CEP250, TUBG1, SIRT3, IFT46, TMEM67, EXOC6, ASAP1, MKS1,
MAPK12, ALAS1, BBS9, CREBBP, MEF2D, RAB8A, PKD1, ATP5MC2, ARL6, AGO1, TFAM, BBS7, NPHP1, IFT80, MIR34C, MARK4, PCNT, ARF4, BBS4, IQCB1, GABPB1, ALMS1, DLL1, RFX3, ATP5PD,
ATP5F1C, FBF1, CNGA2, IMMT, EXOC7, BBS12, SCLT1, AHI1, TUBA3C, CETN2, TUBB8B, EXOC3, CCDC78, DYNC2LI1, RXRA, B9D2, PDE6D, IFT20, EXOC4, IFT56, NEK2, DYNC1H1, TUBA4A, PRKAA2, HAUS7,
TUBB2A, CEP78, PPARGC1B

Gene list: REACTOME_ORGANELLE_BIOGENESIS_AND_MAINTENANCE
Organelle biogenesis and maintenance
Exact source: R-HSA-1852241
